EGFL6 (Homo sapiens): relations recorded in curated interaction databases

EGFL6 interacts with ALG13 (IntAct/BioGRID) [PMID 28514442, 33961781]; CCDC85C (IntAct/BioGRID) [PMID 28514442, 33961781]; FAM8A1 (IntAct/BioGRID) [PMID 28514442]; H1-1 (IntAct/BioGRID) [PMID 30021884]; H2BC9 (IntAct/BioGRID) [PMID 30021884]; HDGF (IntAct/BioGRID) [PMID 28514442, 33961781]; HECTD3 (IntAct/BioGRID) [PMID 28514442, 33961781]; HSPA5 (IntAct/BioGRID) [PMID 28514442, 33961781]; IDE (IntAct/BioGRID) [PMID 28514442]; LDLR (IntAct/BioGRID) [PMID 28514442, 33961781]; LRP1B (IntAct/BioGRID) [PMID 28514442, 33961781]; LRP2 (IntAct/BioGRID) [PMID 28514442]; RCN1 (BioGRID) [PMID 33961781]; SH3GL2 (IntAct/BioGRID/HPRD) [PMID 16169070, 21900206]; SH3GL3 (IntAct/BioGRID/HPRD) [PMID 16169070]; SORL1 (IntAct/BioGRID) [PMID 28514442, 33961781]; SYVN1 (IntAct/BioGRID) [PMID 28514442, 33961781]; UBQLN2 (IntAct/BioGRID) [PMID 32296183]; ZZEF1 (IntAct/BioGRID) [PMID 28514442, 33961781].